Curated gene-disease associations, DisGeNET
Organism: Homo sapiens
Each line gives the genes, then the name.

CNDP1 -> Carnosinemia
PKHD1 -> Caroli Disease
PKHD1 -> Caroli disease isolated
PPARG -> Carotid Intimal Medial Thickness 1
TTR -> Carpal Tunnel Syndrome
CFTR -> Carrier status
RMRP -> Cartilage-hair hypoplasia
PTPN11 -> Cartilaginous exostosis
CECR -> Cat eye syndrome
CAT -> Catalase deficiency
AGK, SLC25A4, SOD2 -> Cataract and cardiomyopathy
BFSP2 -> Cataract, Autosomal Dominant, Multiple Types 1
CRYAA -> Cataract, Autosomal Recessive Congenital 1
FOXE3 -> Cataract, Autosomal Recessive Congenital 3
CRYBB3 -> Cataract, Congenital Nuclear, Autosomal Recessive 2
CRYBB1 -> Cataract, Congenital Nuclear, Autosomal Recessive 3
CRYBA1 -> Cataract, Congenital Zonular, with Sutural Opacities
CRYBB2 -> Cataract, Congenital, Cerulean Type, 2
BFSP1 -> Cataract, Cortical, Juvenile-Onset
SLC16A12 -> Cataract, Juvenile, With Microcornea And Glucosuria
VIM -> Cataract, Nuclear Diffuse Nonprogressive
PITX3 -> Cataract, Posterior Polar, 4, With Microphthalmia And Neurodevelopmental Abnormalities
MAF -> Cataract, Pulverulent, Juvenile-Onset
GJA8 -> Cataract, Zonular Pulverulent 1
GJA3 -> Cataract, Zonular Pulverulent 3
FYCO1 -> Cataract, autosomal recessive congenital 2
NHS -> Cataract, congenital, with microcornea or slight microphthalmia
CHMP4B -> Cataract, posterior polar, 3
NHS -> Cataract, total congenital with posterior sutural opacities in Heterozygotes
MAF -> Cataracts, Congenital, with Sensorineural Deafness, Down Syndrome-Like Facial Appearance, Short Stature, and Mental Retardation
CHRM4 -> Catatonia
CHRM4 -> Catatonia, Malignant
CHRM4 -> Catatonia, Organic
RYR2 -> Catecholaminergic Polymorphic Ventricular Tachycardia Type 1
TGDS -> Catel Manzke syndrome
AXIN1 -> Caudal Duplication Anomaly
VANGL1, PCSK5 -> Caudal Dysgenesis Syndrome
VANGL1, FUZ -> Caudal Regression Syndrome
FUZ, VANGL1 -> Caudal dysplasia syndrome
KRIT1, CCM2 -> Cavernous Angioma, Central Nervous System
